Organism: Drosophila melanogaster
Source: Gene Ontology annotations
Aspect: cellular component
Evidence codes: IBA biological aspect of ancestor; IEA electronic annotation; IPI physical interaction

Genes annotated directly (14):
- CG31917 (uncharacterized protein): part of, IBA
- dom (domino): part of, IBA; IEA
- pont (pontin): part of, IPI PMID:32432549; IBA
- MRG15 (MORF-related gene 15): part of, IPI PMID:32432549
- rept (reptin): part of, IPI PMID:32432549; IBA
- Brd8 (Bromodomain containing 8): part of, IPI PMID:32432549
- YL-1 (YL-1): part of, IPI PMID:32432549; IBA
- Arp6 (Actin-related protein 6): part of, IPI PMID:32432549; IBA
- Gas41 (Gas41): part of, IPI PMID:32432549
- Hcf (Host cell factor): part of, IPI PMID:32432549
- Bap55 (Brahma associated protein 55kD): part of, IPI PMID:32432549
- MrgBP (MRG/MORF4L binding protein): part of, IPI PMID:32432549
- DMAP1 (DNA methyltransferase 1 associated protein 1): part of, IPI PMID:32432549; IBA
- BigH1 (Histone H1 variant BigH1): part of, IBA

GO term: Swr1 complex
A multisubunit protein complex that is involved in chromatin remodeling. It is required for the incorporation of the histone variant H2AZ into chromatin. In S. cerevisiae, the complex contains Swr1p, a Swi2/Snf2-related ATPase, and 12 additional subunits.
Identifier: GO:0000812
Synonyms: SWR-C
Parent terms: is a histone deacetylase complex; is a INO80-type complex; part of nuclear chromosome
